Organism: Canis lupus familiaris
Source: Gene Ontology annotations
Aspect: biological process
Evidence codes: IEA electronic annotation; ISS sequence or structural similarity

Genes annotated directly (1):
- DIO1 (iodothyronine deiodinase 1): involved in, ISS; IEA

GO term: thyroid hormone catabolic process
The chemical reactions and pathways resulting in the breakdown of any of the compounds secreted by the thyroid gland, largely thyroxine and triiodothyronine.
Identifier: GO:0042404
Synonyms: thyroid hormone breakdown; thyroid hormone catabolism; thyroid hormone degradation
Parent terms: is a phenol-containing compound catabolic process; is a modified amino acid catabolic process; is a thyroid hormone metabolic process; is a hormone catabolic process
